Organism: Homo sapiens
Source: Human Phenotype Ontology gene annotations

Genes with this phenotype in their diseases (40):
- ALG12 (ALG12 alpha-1,6-mannosyltransferase): ALG12-CDG (ORPHA:79324, occasional)
- ATN1 (atrophin 1): congenital hypotonia, epilepsy, developmental delay, and digital anomalies (OMIM:618494, 3/8)
- BICD2 (BICD cargo adaptor 2): spinal muscular atrophy, lower extremity-predominant, 2b, prenatal onset, autosomal dominant (OMIM:618291)
- BLTP1 (bridge-like lipid transfer protein family member 1): Alkuraya-Kucinskas syndrome (OMIM:617822)
- CHST11 (carbohydrate sulfotransferase 11): osteochondrodysplasia, brachydactyly, and overlapping malformed digits (OMIM:618167, 5/10)
- CNTN1 (contactin 1): Compton-North congenital myopathy (OMIM:612540)
- COASY (Coenzyme A synthase): pontocerebellar hypoplasia, type 12 (OMIM:618266, 1/4)
- COG7 (component of oligomeric golgi complex 7): COG7-congenital disorder of glycosylation (OMIM:608779, 3/3)
- CTNNB1 (catenin beta 1): Acrofacial dysostosis, Weyers type (ORPHA:952, frequent)
- CTU2 (cytosolic thiouridylase subunit 2): microcephaly, facial dysmorphism, renal agenesis, and ambiguous genitalia syndrome (OMIM:618142)
- DOK7 (docking protein 7): fetal akinesia deformation sequence 3 (OMIM:618389)
- DST (dystonin): lethal congenital contracture syndrome 12 (OMIM:621511, 2/2)
- EBP (EBP cholestenol delta-isomerase): MEND syndrome (ORPHA:401973, frequent); MEND syndrome (OMIM:300960, 1/1)
- EVC (EvC ciliary complex subunit 1): Acrofacial dysostosis, Weyers type (ORPHA:952, frequent)
- EVC2 (EvC ciliary complex subunit 2): Acrofacial dysostosis, Weyers type (ORPHA:952, frequent)
- FILIP1 (filamin A interacting protein 1): neuromuscular disorder, congenital, with dysmorphic facies (OMIM:620775, 1/5)
- FLNA (filamin A): otopalatodigital syndrome type 2 (OMIM:304120)
- MADD (MAP kinase activating death domain): deeah syndrome (OMIM:619004, 3/14)
- MECOM (MDS1 and EVI1 complex locus): radioulnar synostosis with amegakaryocytic thrombocytopenia 2 (OMIM:616738, 1/3)
- MED25 (mediator complex subunit 25): Basel-Vanagaite-Smirin-Yosef syndrome (ORPHA:464738, occasional)
- MOGS (mannosyl-oligosaccharide glucosidase): MOGS-congenital disorder of glycosylation (OMIM:606056, 1/1); MOGS-CDG (ORPHA:79330, occasional)
- MYBPC1 (myosin binding protein C1): Distal arthrogryposis type 1 (ORPHA:1146, very frequent)
- MYH3 (myosin heavy chain 3): Sheldon-Hall syndrome (ORPHA:1147, frequent); Distal arthrogryposis type 1 (ORPHA:1146, very frequent); distal arthrogryposis type 2B3 (OMIM:618436)
- MYOD1 (myogenic differentiation 1): myopathy, congenital, with diaphragmatic defects, respiratory insufficiency, and dysmorphic facies (OMIM:618975, 1/1)
- NALCN (sodium leak channel, non-selective): Sheldon-Hall syndrome (ORPHA:1147, frequent); Distal arthrogryposis type 1 (ORPHA:1146, very frequent)
- NEK9 (NIMA related kinase 9): NEK9-related lethal skeletal dysplasia (OMIM:617022, 2/4)
- OTUD5 (OTU deubiquitinase 5): multiple congenital anomalies-neurodevelopmental syndrome, X-linked (OMIM:301056, 1/10)
- PI4KA (phosphatidylinositol 4-kinase alpha): polymicrogyria, perisylvian, with cerebellar hypoplasia and arthrogryposis (OMIM:616531, 1/3); Gastrointestinal Defects and Immunodeficiency Syndrome 2 (OMIM:619708, 1/14)
- PLOD3 (procollagen-lysine,2-oxoglutarate 5-dioxygenase 3): bone fragility with contractures, arterial rupture, and deafness (OMIM:612394, 1/2)
- PPP1R21 (protein phosphatase 1 regulatory subunit 21): neurodevelopmental disorder with hypotonia, facial dysmorphism, and brain abnormalities (OMIM:619383, 1/6)
- PRKDC (protein kinase, DNA-activated, catalytic subunit): severe combined immunodeficiency due to DNA-PKcs deficiency (OMIM:615966, occasional)
- PTF1A (pancreas associated transcription factor 1a): permanent neonatal diabetes mellitus-pancreatic and cerebellar agenesis syndrome (OMIM:609069, occasional)
- SAMD9 (sterile alpha motif domain containing 9): MIRAGE syndrome (OMIM:617053, 1/11)
- SETBP1 (SET binding protein 1): Schinzel-Giedion syndrome (ORPHA:798, occasional)
- SNAPIN (SNAP associated protein): neurodevelopmental disorder with structural brain abnormalities and craniofacial abnormalities (OMIM:621393, 1/3)
- TMEM94 (transmembrane protein 94): intellectual developmental disorder with cardiac defects and dysmorphic facies (OMIM:618316)
- TNNI2 (troponin I2, fast skeletal type): Sheldon-Hall syndrome (ORPHA:1147, frequent); Distal arthrogryposis type 1 (ORPHA:1146, very frequent)
- TNNT3 (troponin T3, fast skeletal type): Sheldon-Hall syndrome (ORPHA:1147, frequent); Distal arthrogryposis type 1 (ORPHA:1146, very frequent); arthrogryposis, distal, type 2B2 (OMIM:618435)
- TPM2 (tropomyosin 2): arthrogryposis, distal, type 1A (OMIM:108120, 14/15); Sheldon-Hall syndrome (ORPHA:1147, frequent); Distal arthrogryposis type 1 (ORPHA:1146, very frequent)
- UGGT1 (UDP-glucose glycoprotein glucosyltransferase 1): Congenital disorder of glycosylation, type IICC (OMIM:621381, 1/11)

Genes in whose patients this phenotype was looked for and not seen (1):
- WDR83OS (WD repeat domain 83 opposite strand): neurodevelopmental disorder with variable familial hypercholanemia (OMIM:621016, 0/14)

Phenotype: Overlapping fingers
A finger resting on the dorsal surface of an adjacent digit when the hand is at rest.
Identifier: HP:0010557
Parent terms: is a Deviation of finger
